Nebraska virus: curated Gene Ontology annotations
Source: UniProt-GOA
Evidence codes: ISS sequence or structural similarity

ribonucleoside triphosphate phosphatase activity (molecular function, GO:0017111)
- ORF1 (Genome polyprotein): enables, ISS
